iModulon: UC-4 iModulon
Species: Vibrio natriegens ATCC 14048
Database: iModulonDB, dataset precise104
Function: Unknown
Category: Uncharacterized
Method: independent component analysis of an RNA expression compendium
Expression variance explained: 1.43%

Member genes:
- PN96_RS01730: SCP2 domain-containing protein [Lipid transport and metabolism]
- PN96_RS02555: helix-turn-helix domain-containing protein [Function unknown]
- adhE (PN96_RS03235): bifunctional acetaldehyde-CoA/alcohol dehydrogenase [Energy production and conversion]
- PN96_RS03700: hypothetical protein
- PN96_RS04400: hypothetical protein
- adhE (PN96_RS04800): bifunctional acetaldehyde-CoA/alcohol dehydrogenase [Energy production and conversion]
- PN96_RS06235: cyclic nucleotide-binding domain-containing protein [Signal transduction mechanisms]
- PN96_RS06240: SLC13 family permease [Inorganic ion transport and metabolism]
- PN96_RS06780: M20/M25/M40 family metallo-hydrolase [Amino acid transport and metabolism]
- norR2 (PN96_RS07675): nitric oxide reductase transcriptional regulator NorR [Transcription]
- PN96_RS08555: DUF3360 family protein [Function unknown]
- pflB (PN96_RS08560): formate C-acetyltransferase [Energy production and conversion]
- PN96_RS08580: YfbU family protein [Function unknown]
- feoC (PN96_RS09345): iron transporter FeoC [Function unknown]
- feoB (PN96_RS09350): Fe(2+) transporter permease subunit FeoB [Inorganic ion transport and metabolism]
- feoA (PN96_RS09355): ferrous iron transport protein A [Inorganic ion transport and metabolism]
- PN96_RS09805: DUF3149 domain-containing protein [Function unknown]
- PN96_RS11175: hemerythrin domain-containing protein [Function unknown]
- grcA (PN96_RS11190): autonomous glycyl radical cofactor GrcA [Function unknown]
- PN96_RS11640: hypothetical protein
- PN96_RS12205: 1,4-dihydroxy-2-naphthoate polyprenyltransferase [Coenzyme transport and metabolism]
- PN96_RS14170: DUF2492 family protein [Function unknown]
- frdA (PN96_RS14585): fumarate reductase (quinol) flavoprotein subunit [Energy production and conversion]
- PN96_RS15995: DoxX family protein [Function unknown]
- PN96_RS16875: NapC/NirT family cytochrome c [Energy production and conversion]
- pepT (PN96_RS18355): peptidase T [Amino acid transport and metabolism]
- dcuC (PN96_RS20115): anaerobic C4-dicarboxylate transporter DcuC [Energy production and conversion]
- PN96_RS20250: PaaI family thioesterase [Secondary metabolites biosynthesis, transport, and catabolism]
- nrdD (PN96_RS20735): anaerobic ribonucleoside-triphosphate reductase [Nucleotide transport and metabolism]
- PN96_RS20950: trans-2-enoyl-CoA reductase family protein [Lipid transport and metabolism]
- adhB (PN96_RS22825): L-threonine dehydrogenase [Energy production and conversion]
